CKAP5 (Homo sapiens): relations recorded in curated interaction databases

CKAP5 interacts with ABL1 (IntAct) [PMID 17474147]; ACAD8 (IntAct/BioGRID) [PMID 26496610]; ACADVL (IntAct/BioGRID) [PMID 26496610]; ACE2 (BioGRID) [PMID 37499664]; ACLY (BioGRID) [PMID 35831314]; ACTG1 (BioGRID) [PMID 35831314]; ACTL6A (BioGRID) [PMID 35831314]; AHSA1 (BioGRID) [PMID 26693507]; AKAP1 (IntAct/BioGRID) [PMID 26496610]; ALOX5 (IntAct/BioGRID) [PMID 28514442, 33961781]; ARHGEF16 (BioGRID) [PMID 30305138]; ATG16L1 (BioGRID) [PMID 30196744]; AUP1 (IntAct/BioGRID) [PMID 22119785]; AURKA (IntAct/HPRD) [PMID 11903063, 14603251]; B3GNT2 (BioGRID) [PMID 33961781]; BAG2 (BioGRID) [PMID 33961781]; BAG3 (BioGRID) [PMID 23824909]; BAP1 (BioGRID) [PMID 35446349]; BIRC3 (BioGRID) [PMID 30948266]; BRCA1 (BioGRID) [PMID 26831064]; BRD4 (BioGRID) [PMID 31239290]; BRD7 (BioGRID) [PMID 30940648]; BTN3A3 (BioGRID) [PMID 33961781]; BTRC (BioGRID) [PMID 25900982]; C19orf38 (BioGRID) [PMID 33961781].
CKAP5 interacts with C3orf18 (BioGRID) [PMID 33961781]; C9orf78 (BioGRID) [PMID 35241646]; CACNA1A (IntAct/BioGRID) [PMID 21078624]; CAVIN1 (IntAct/BioGRID) [PMID 26496610]; CAVIN3 (IntAct/BioGRID) [PMID 26496610]; CCDC8 (BioGRID) [PMID 24711643]; CCNF (BioGRID) [PMID 36114006]; CCNYL1 (IntAct/BioGRID) [PMID 26496610]; CCR1 (BioGRID) [PMID 33961781]; CD274 (BioGRID) [PMID 36376293]; CD70 (BioGRID) [PMID 33961781]; CDC14A (BioGRID) [PMID 28675297]; CDC5L (IntAct/BioGRID) [PMID 20467437]; CDH1 (BioGRID) [PMID 25468996]; CDK9 (BioGRID) [PMID 17643375, 26209609]; CEP128 (IntAct/BioGRID) [PMID 26638075]; CEP162 (IntAct/BioGRID) [PMID 26638075]; CEP83 (IntAct/BioGRID) [PMID 28514442, 33961781]; CFTR (IntAct) [PMID 36012204]; CHCHD4 (BioGRID) [PMID 33961781]; CHMP4B (BioGRID) [PMID 31586073]; CIT (BioGRID) [PMID 31586073]; CLASP1 (BioGRID) [PMID 30217970]; CLK1 (BioGRID) [PMID 26167880]; CLTA (IntAct) [PMID 21297582].
CKAP5 interacts with CLTC (BioGRID) [PMID 35831314]; CLUH (BioGRID) [PMID 35831314]; CNTRL (IntAct/BioGRID) [PMID 26638075]; COMTD1 (BioGRID) [PMID 33961781]; CORO2B (HPRD) [PMID 11903063]; CTBP1 (IntAct) [PMID 31041561]; CTNNB1 (IntAct) [PMID 17510365]; CTTN (BioGRID) [PMID 35831314]; CUL4A (BioGRID) [PMID 32235678]; CYB5B (BioGRID) [PMID 33961781]; CYLD (BioGRID) [PMID 31067453]; CYP1A1 (BioGRID) [PMID 26186194]; DCAF15 (BioGRID) [PMID 31452512]; DDRGK1 (BioGRID) [PMID 32807901]; DDX31 (BioGRID) [PMID 26496610]; DHCR24 (IntAct/BioGRID) [PMID 26496610]; DHX29 (BioGRID) [PMID 26344197]; DLST (BioGRID) [PMID 35831314]; DNAJB6 (BioGRID) [PMID 33961781]; DOT1L (IntAct/BioGRID) [PMID 26496610]; DSP (BioGRID) [PMID 35831314]; DUSP28 (BioGRID) [PMID 28675297]; DYRK1A (IntAct) [PMID 35914814]; EED (BioGRID) [PMID 24457600]; EFNB1 (BioGRID) [PMID 33961781].
CKAP5 interacts with EFTUD2 (BioGRID) [PMID 28515276]; EGLN3 (IntAct/BioGRID) [PMID 26972000]; EIF2D (BioGRID) [PMID 26344197]; ELAC2 (BioGRID) [PMID 26344197]; EPHA1 (IntAct/BioGRID) [PMID 28514442, 33961781]; ESR1 (IntAct/BioGRID) [PMID 31527615]; ESR2 (BioGRID) [PMID 29509190]; FAM234B (IntAct/BioGRID) [PMID 28514442, 33961781]; FBXO32 (BioGRID) [PMID 33462405]; FBXO6 (BioGRID) [PMID 22268729]; FLNB (BioGRID) [PMID 35831314]; FN1 (IntAct/BioGRID) [PMID 19738201]; FOXL1 (IntAct/BioGRID) [PMID 25609649]; FYB1 (IntAct) [PMID 19798671]; FYN (IntAct) [PMID 17474147]; FZR1 (BioGRID) [PMID 33306668]; GAPDHS (BioGRID) [PMID 33961781]; GATA4 (BioGRID) [PMID 35182466]; GBF1 (BioGRID) [PMID 31519766]; GPRC5D (BioGRID) [PMID 33961781]; GRB2 (IntAct) [PMID 17474147]; GRK4 (IntAct/BioGRID) [PMID 32707033]; GRK5 (BioGRID) [PMID 22952844]; GRWD1 (BioGRID) [PMID 29991511]; GYPA (BioGRID) [PMID 33961781].
CKAP5 interacts with H3-3A (IntAct/BioGRID) [PMID 26496610]; H3-3B (IntAct/BioGRID) [PMID 26496610]; H4C1 (BioGRID) [PMID 30804502]; H4C11 (BioGRID) [PMID 30804502]; H4C12 (BioGRID) [PMID 30804502]; H4C13 (BioGRID) [PMID 30804502]; H4C14 (BioGRID) [PMID 30804502]; H4C15 (BioGRID) [PMID 30804502]; H4C16 (BioGRID) [PMID 30804502]; H4C2 (BioGRID) [PMID 30804502]; H4C3 (BioGRID) [PMID 30804502]; H4C4 (BioGRID) [PMID 30804502]; H4C5 (BioGRID) [PMID 30804502]; H4C6 (BioGRID) [PMID 30804502]; H4C8 (BioGRID) [PMID 30804502]; H4C9 (BioGRID) [PMID 30804502]; HAPSTR1 (BioGRID) [PMID 35776542]; HARS1 (BioGRID) [PMID 26344197]; HAUS2 (BioGRID) [PMID 23443559]; HDAC1 (BioGRID) [PMID 34709266]; HIF1AN (BioGRID) [PMID 26972000]; HNRNPK (BioGRID) [PMID 35831314]; HSP90AB1 (BioGRID) [PMID 35831314]; HSPA13 (IntAct) [PMID 35914814]; HSPA2 (BioGRID) [PMID 33961781].
CKAP5 interacts with HSPA5 (IntAct/BioGRID) [PMID 26496610, 36042349]; HSPA8 (IntAct/BioGRID) [PMID 28514442, 32687490, 33961781]; HSPA9 (IntAct/BioGRID) [PMID 28514442]; IFI16 (BioGRID) [PMID 25693804]; IGF2BP3 (BioGRID) [PMID 35031058]; ILF3 (BioGRID) [PMID 35831314]; INTS2 (BioGRID) [PMID 26344197]; INTS7 (IntAct/BioGRID) [PMID 26496610]; ITFG1 (BioGRID) [PMID 25437307]; JUN (IntAct) [PMID 25609649]; KBTBD4 (BioGRID) [PMID 33417871]; KDM1A (BioGRID) [PMID 34709266]; KLHL20 (BioGRID) [PMID 26186194]; KLHL34 (BioGRID) [PMID 33961781]; KLHL40 (IntAct/BioGRID) [PMID 28514442, 33961781]; KLHL7 (IntAct/BioGRID) [PMID 26496610]; LATS1 (BioGRID) [PMID 35941108]; LDHA (IntAct/BioGRID) [PMID 26496610]; LDHB (IntAct/BioGRID) [PMID 26496610]; LRRC31 (BioGRID) [PMID 33005030]; LRRC59 (BioGRID) [PMID 32788342]; LRRK2 (IntAct) [PMID 24725412, 31046837]; LYPD3 (BioGRID) [PMID 26186194]; MAPRE1 (BioGRID) [PMID 26344197, 29162697, 34079125, 35271311]; MAPRE3 (BioGRID) [PMID 26344197, 34079125].
CKAP5 interacts with MAPT (IntAct/BioGRID) [PMID 26496610, 35063084]; MARCKSL1 (BioGRID) [PMID 35831314]; MARK3 (BioGRID) [PMID 29089450]; MAU2 (BioGRID) [PMID 31010829]; MCM5 (BioGRID) [PMID 35831314]; MED4 (IntAct/BioGRID) [PMID 25281560]; MEPCE (BioGRID) [PMID 17643375]; METTL14 (BioGRID) [PMID 36597993]; MKRN1 (BioGRID) [PMID 32460013]; MOB3C (BioGRID) [PMID 37536630]; MPI (BioGRID) [PMID 35831314]; MRPS12 (IntAct/BioGRID) [PMID 26496610]; MSN (BioGRID) [PMID 35831314]; MYC (BioGRID) [PMID 29467282]; NAA40 (BioGRID) [PMID 33916271]; NCK1 (IntAct) [PMID 17474147]; NDC80 (BioGRID) [PMID 27156448, 33377866]; NDN (BioGRID) [PMID 32529326]; NF2 (BioGRID) [PMID 26549023]; NFKB1 (IntAct) [PMID 25609649]; NFX1 (BioGRID) [PMID 31059266]; NIN (BioGRID) [PMID 28718761]; NINL (IntAct/BioGRID) [PMID 26638075]; NIPBL (BioGRID) [PMID 31010829]; NTNG1 (BioGRID) [PMID 33961781].
CKAP5 interacts with NTRK1 (BioGRID) [PMID 25921289]; NUAK1 (IntAct/BioGRID) [PMID 32707033]; OLIG2 (IntAct) [PMID 35914814]; OSGEP (BioGRID) [PMID 33961781]; PACC1 (IntAct/BioGRID) [PMID 28514442, 33961781]; PAK4 (IntAct) [PMID 29100370]; PALS2 (BioGRID) [PMID 35831314]; PDLIM5 (BioGRID) [PMID 35831314]; PDS5A (BioGRID) [PMID 31010829]; PFKM (IntAct/BioGRID) [PMID 26496610]; PHF21A (BioGRID) [PMID 34709266]; PHLPP1 (BioGRID) [PMID 33397691]; PIK3R1 (IntAct) [PMID 17474147]; PITPNM3 (BioGRID) [PMID 33961781]; PLCG1 (IntAct) [PMID 17474147]; PLEKHA4 (BioGRID) [PMID 31091453]; PLOD2 (BioGRID) [PMID 35831314]; PLS3 (BioGRID) [PMID 35831314]; PNMA2 (BioGRID) [PMID 33961781]; POC5 (IntAct) [PMID 30845169]; POLR3K (BioGRID) [PMID 33961781]; POTEB3 (IntAct/BioGRID) [PMID 28514442]; PPP4R2 (IntAct/BioGRID) [PMID 28330616]; PRKN (BioGRID) [PMID 35509820]; PRMT1 (BioGRID) [PMID 34728620].
CKAP5 interacts with PTPN6 (BioGRID) [PMID 28675297]; PTPRN2 (IntAct/BioGRID/HPRD) [PMID 12421765]; PTPRU (BioGRID) [PMID 28675297]; PYHIN1 (BioGRID) [PMID 28077445]; RAB1A (BioGRID) [PMID 35831314]; RAB5A (IntAct/BioGRID) [PMID 31980649]; RCOR1 (BioGRID) [PMID 34709266]; RICTOR (BioGRID) [PMID 35973513]; RIGI (BioGRID) [PMID 32513696]; RIN3 (IntAct/BioGRID) [PMID 32552912]; RNF123 (BioGRID) [PMID 29676528]; RNF4 (BioGRID) [PMID 29180619]; RNF43 (BioGRID) [PMID 34702444]; RPA1 (BioGRID) [PMID 24332808]; RPA2 (BioGRID) [PMID 24332808]; RPA3 (BioGRID) [PMID 24332808]; RPL35A (BioGRID) [PMID 33961781]; RPN2 (BioGRID) [PMID 36168628]; RPS16 (IntAct/BioGRID) [PMID 26496610]; RPS17 (IntAct/BioGRID) [PMID 26496610]; S100A2 (BioGRID) [PMID 33961781]; S1PR1 (BioGRID) [PMID 33961781]; SCIN (BioGRID) [PMID 35831314]; SDC2 (IntAct/BioGRID) [PMID 28514442, 33961781]; SEM1 (BioGRID) [PMID 24515614].
CKAP5 interacts with SEMA4C (BioGRID) [PMID 33961781]; SERBP1 (BioGRID) [PMID 33961781]; SIRT7 (BioGRID) [PMID 22586326]; SLAIN1 (BioGRID) [PMID 33961781]; SLAIN2 (IntAct/BioGRID) [PMID 20360068, 26496610, 28514442, 30217970, 33961781, 35271311]; SMC1A (BioGRID) [PMID 31010829]; SMC3 (BioGRID) [PMID 31010829]; SNRNP27 (IntAct/BioGRID) [PMID 28514442, 33961781]; SNW1 (IntAct/BioGRID) [PMID 20360068, 20467437]; SNX27 (BioGRID) [PMID 34315543]; SOX2 (BioGRID) [PMID 34732716]; SPINT2 (IntAct/BioGRID) [PMID 26186194, 28514442, 33961781]; SRC (IntAct) [PMID 17474147]; SRCIN1 (BioGRID) [PMID 26344197]; STAG2 (BioGRID) [PMID 31010829]; STAU1 (BioGRID) [PMID 36232890]; STIP1 (BioGRID) [PMID 33239621]; STK4 (IntAct) [PMID 23386615]; SUCLA2 (IntAct/BioGRID) [PMID 30021884]; SUMO2 (BioGRID) [PMID 32786267]; SYT6 (BioGRID) [PMID 33961781]; TACC1 (IntAct/BioGRID) [PMID 11903063, 14603251, 26496610, 33961781]; TACC2 (IntAct/BioGRID) [PMID 20360068, 26496610]; TACC3 (IntAct/BioGRID) [PMID 20360068, 21297582, 26496610, 33961781]; TAP2 (IntAct/BioGRID) [PMID 26496610].
CKAP5 interacts with TDRD7 (HPRD) [PMID 11903063]; TFAP4 (BioGRID) [PMID 19505873]; TGFBR2 (BioGRID) [PMID 28443643]; TIPARP (BioGRID) [PMID 35439318]; TOP1 (BioGRID) [PMID 12549820]; TOP2A (IntAct/BioGRID) [PMID 26496610]; TPT1 (BioGRID) [PMID 28846114]; TRIM33 (BioGRID) [PMID 36261009]; TRIM67 (BioGRID) [PMID 36215168]; TRMT6 (IntAct/BioGRID) [PMID 26496610]; TTC3 (IntAct) [PMID 35914814]; TUBA1A (IntAct) [PMID 27291054]; TUBA1B (BioGRID) [PMID 35271311]; TUBB3 (IntAct) [PMID 27291054]; TUBB4B (BioGRID) [PMID 35271311]; UBE2M (BioGRID) [PMID 28581483]; UNK (BioGRID) [PMID 25737280]; USP10 (BioGRID) [PMID 32382008]; USP19 (BioGRID) [PMID 23500468]; USP21 (BioGRID) [PMID 22298430]; VIRMA (BioGRID) [PMID 29507755]; VPS35 (IntAct) [PMID 24980502]; WAPL (BioGRID) [PMID 31010829]; WIF1 (BioGRID) [PMID 33961781]; XIAP (IntAct/BioGRID) [PMID 26496610].
CKAP5 interacts with YBX3 (BioGRID) [PMID 35831314]; YWHAE (BioGRID) [PMID 35831314]; YWHAG (IntAct/BioGRID) [PMID 28514442, 33961781]; YWHAH (IntAct/BioGRID) [PMID 28514442, 33961781, 36931259]; YWHAZ (BioGRID) [PMID 35831314]; ZC3H7A (BioGRID) [PMID 30995489]; ZDHHC5 (IntAct) [PMID 31402609]; ZNF598 (BioGRID) [PMID 28685749]; ZNHIT2 (BioGRID) [PMID 26344197]; ZNHIT3 (IntAct/BioGRID) [PMID 26496610]; ZRANB1 (BioGRID) [PMID 35944360].
CKAP5 is in a complex with AURKA (CORUM) [PMID 14603251]; TACC1 (CORUM) [PMID 14603251].